Organism: Canis lupus familiaris
Source: Gene Ontology annotations
Aspect: biological process
Evidence codes: IBA biological aspect of ancestor; IEA electronic annotation

Genes annotated directly (2):
- MEIKIN (meiotic kinetochore factor): involved in, IBA; IEA
- TEX11 (testis expressed 11): involved in, IBA; IEA

Further genes annotated to more specific terms (1):
- M1AP (meiosis 1 associated protein)

GO term: male meiosis chromosome segregation
The cell cycle process in which genetic material, in the form of chromosomes, is organized and then physically separated and apportioned to two or more sets during the meiotic cell cycle in a male.
Identifier: GO:0007060
Parent terms: is a meiotic chromosome segregation; part of male meiotic nuclear division
Child terms with annotated genes: male meiosis chromosome separation (1)
